# CENPA (centromere protein A)

Organism: Homo sapiens
Source: ChEA3 tissue library, brain
Content: genes co-expressed with the factor in samples of this tissue

Co-expressed genes (300):
UBE2S, UBE2C, PIMREG, TPX2, CIMIP2A, CKS1B, CDCA3, CDCA8, H2AX, HMGB2, SAPCD2, RAN, KIF2C, RPL12P38, LSM4, CDKN3, SNRPF, GTSE1, SNRPD3, MRPL51, SNRPD1, HMGB3, BIRC5, RANBP1, MKI67,
CCNA2, CCNB1, HJURP, TACC3, CDC20, PBK, RPL35, RPL36AL, RPL14, PRR11, CENPW, RPL36, H4C3, TMA7, PTTG1, RPS17, GATC, KIFC1, RPL23A, ARHGAP11A, RP11-36C20.1, RPS8, EIF5AL1, ANAPC11, POLR2L,
PRELID1, CCNK, RPS23, RPS26, RPS21, MRPL11, KIF11, HMGB1P5, ANP32B, ZNF90, RPL11, RPL10A, MAD2L1, PTMA, RPL24, CTB-63M22.1, EEF1B2, RPS13, RPS20, RPL32, BTF3, ERN2, SNRPC, DEK, RPL38,
NDUFS6, RPL12, RP11-1035H13.3, DTYMK, RBM3, AURKB, OIP5, SERBP1, RPL35A, TROAP, RPL17, PDCD5, SGO1, RPS16, AC018738.2, RPS28, RPL13, RP11-621K7.1, AURKA, RPSA, AC006386.1, AC012005.1, TUBB6, HMMR, HINT1,
LOC102724594, YBX1, SUMO2, CCDC34, TYMS, KIF20A, ID3, JPT1, GTF2A2, FAM110A, RPL17-C18orf32, CEP55, MDK, MXD3, CKAP2, RPS7, H3-3A, PSMA7, NME2, SERF2, RPS10, KIF18B, PLK1, UBE2I, TIMM8B,
LMNB1, ATP5F1E, RP11-314A20.1, CDCA2, BOLA2, SPC25, TIMM13, ATP5MG, CCNB2, H2AC18, FBL, RPS2, RPL27, CHCHD1, RPL37A, RPL41, NACA4P, RPS3, RPL22, RPS6, NACA, ENY2, RPLP0P2, TIMM10, UBL5,
RPL30, FAU, H2AC20, NOL7, RPLP2, RPS12P5, H2AZ1, CKAP2L, RPS28P7, IGF2BP1, SNRPG, CBX3, RPL6, CCNF, RP11-452G18.2, PTBP1, HNRNPAB, HMGN1, EIF3CL, RPL28, RPL7A, CDCA4, RPL23, PRICKLE4, RPL31,
RPS15, RPL36A-HNRNPH2, RCC1, AC010970.2, AC090498.1, TUBA1B, APRT, HNRNPM, RP11-691N7.6, NDUFAF8, KIF4A, OST4, LRRC75A, SACK1D, RPL18, GNG5, TOMM5, PCBP1, MRPL14, GCSH, SKA3, RP3-476K8.4, RPS4XP22, SGO2, SELENOH,
SNRPB, RPS25, HNRNPD, FGFBP3, TMEM258, UQCRH, RPS4X, RPS12, TCEAL9, NUDCD2, TXNL4A, CENPV, GADD45GIP1, PARK7, CCT6A, RNF7, TRMT112, ANKRD19P, NR2F2, RPL27A, TOMM6, RP11-290O12.1, ZWINT, TMPO, PCBP2,
RPL19, PABPC1, PA2G4, ITFG2, NSA2, GGH, MAGOH, SAP30, CTD-2248H3.1, COX5A, RAD9A, TKT, TXNDC17, NDUFB4, RP4-785J1.1, HMGN2, RP11-586D5.3, RPS19, SRSF7, SNRPD2, RP11-72J9.1, IGHV7-34-1, CTD-2200P10.3, RPL37, HNRNPA2B1,
IGHV3-37, RPL35AP4, TUBB4BP1, RP11-290L1.7, RP11-754I20.1, RP11-42L13.2, GNG5P1, AC097499.2, NMU, IGHV3-33-2, PTMAP6, AB019438.66, IGHVII-43-1D, GTF2IP22, CYCSP30, CT47A10, CT47A2, CT47A3, CT47A4, CT47A5, CT47A8, CT47A9, DNAJC19P3, RP11-197B12.1, AC024361.1,
SNRPGP7, RP11-555K2.1, ZNF970P, AC127391.3, RP13-77O11.11, SLC25A5, RP11-360O19.1, RP5-905H7.4, RPS29P12, IGHVIII-47-1, RARRES2P5, RP11-554D15.2, RP5-1014O16.10, RPL32P14, AC074033.1, GS1-541M1.2, RP5-862K6.4, RP11-25D10.1, RP13-146A14.1, TRAPPC2P5, RP4-663N10.3, TRAPPC2P7, COX6CP5, MRPS36P2, RP11-79C23.1
